# fibrochondrogenesis 2

Organism: Homo sapiens
Source: Alliance of Genome Resources disease annotations
Evidence codes: IAGP association of genotype and phenotype

A fibrochondrogenesis that has material basis in homozygous or heterozygous mutation in the COL11A2 gene on chromosome 6p21.3.

Associated genes (1):
- COL11A2 (collagen type XI alpha 2 chain): implicated, IAGP

Identifier: DOID:0080673
Synonyms: FBCG2
Parent terms: is a autosomal dominant disease; is a autosomal recessive disease; is a fibrochondrogenesis
